Organism: Danio rerio
Source: Gene Ontology annotations
Aspect: biological process
Evidence codes: IBA biological aspect of ancestor; IEA electronic annotation

Genes annotated directly (4):
- jak1 (Janus kinase 1): involved in, IBA
- jak3 (Janus kinase 3 (a protein tyrosine kinase, leukocyte)): involved in, IBA; IEA
- stat3 (signal transducer and activator of transcription 3 (acute-phase response factor)): involved in, IBA
- tyk2 (tyrosine kinase 2): involved in, IEA

GO term: growth hormone receptor signaling pathway via JAK-STAT
The process in which STAT proteins (Signal Transducers and Activators of Transcription) are activated by members of the JAK (janus activated kinase) family of tyrosine kinases, following the binding of physiological ligands to the growth hormone receptor. Once activated, STATs dimerize and translocate to the nucleus and modulate the expression of target genes.
Identifier: GO:0060397
Synonyms: JAK-STAT cascade involved in growth hormone signalling pathway
Parent terms: is a growth hormone receptor signaling pathway
